GO term: protein-DNA covalent cross-linking repair
Species: Drosophila melanogaster
Database: Gene Ontology annotations
Description: The removal of covalent cross-link between DNA and a protein.
Identifier: GO:0106300
Synonyms: resolution of protein-DNA covalent cross-linking
Parent terms: is a DNA repair
Aspect: biological process
Evidence codes: IBA biological aspect of ancestor; IEA electronic annotation; IMP mutant phenotype

Genes annotated directly (3):
- CG11986 (uncharacterized protein): involved in, IEA; IBA
- mh (maternal haploid): involved in, IBA
- Gcna (Germ cell nuclear acidic peptidase): involved in, IMP PMID:31839537
